Organism: Sus scrofa
Source: Gene Ontology annotations
Aspect: biological process
Evidence codes: IEA electronic annotation

Genes annotated directly (2):
- TK2 (thymidine kinase 2): involved in, IEA
- SLC4A4 (solute carrier family 4 member 4): involved in, IEA

Further genes annotated to more specific terms (7):
- RRM1 (ribonucleotide reductase catalytic subunit M1)
- DGUOK (deoxyguanosine kinase)
- ADK (adenosine kinase)
- TYMS (thymidylate synthetase)
- TK1 (thymidine kinase 1)
- DUT (deoxyuridine triphosphatase)
- DCTD (dCMP deaminase)

GO term: deoxyribonucleoside monophosphate biosynthetic process
The chemical reactions and pathways resulting in the formation of a deoxyribonucleoside monophosphate, a compound consisting of a nucleobase linked to a deoxyribose sugar esterified with phosphate on the sugar.
Identifier: GO:0009157
Synonyms: deoxyribonucleoside monophosphate anabolism; deoxyribonucleoside monophosphate biosynthesis; deoxyribonucleoside monophosphate formation; deoxyribonucleoside monophosphate synthesis
Parent terms: is a nucleoside monophosphate biosynthetic process
Child terms with annotated genes: purine deoxyribonucleoside monophosphate biosynthetic process (4); pyrimidine deoxyribonucleoside monophosphate biosynthetic process (5)
